Structure: ABplppappa
Species: Caenorhabditis elegans
Database: Alliance of Genome Resources curated wild-type expression
Description: embryonic cell
Identifier: WBbt:0006140
Parent terms: is a embryonic cell

Genes expressed here (3):
- egl-18 (Putative transcription factor egl-18): (Nematoda Life Stage, in situ reporter) PMID:11532911
- elt-6 (Transcription factor elt-6): (Nematoda Life Stage, in situ reporter) PMID:11532911
- ten-1 (EGF-like domain-containing protein;Teneurin-1;Tox-GHH domain-containing protein): (Nematoda Life Stage, in situ reporter) PMID:15936327
